ACIN1
Homo sapiens, miEAA, miRTarBase mature

microRNAs (26):
- hsa-miR-6845-5p
- hsa-miR-128-1-5p
- hsa-miR-6877-5p
- hsa-miR-3187-3p
- hsa-miR-1226-3p
- hsa-miR-4292
- hsa-miR-7108-5p
- hsa-miR-7114-5p
- hsa-miR-134-3p
- hsa-miR-93-3p
- hsa-miR-6852-5p
- hsa-miR-93-5p
- hsa-miR-6762-5p
- hsa-miR-18a-5p
- hsa-miR-324-5p
- hsa-miR-340-5p
- hsa-miR-6791-5p
- hsa-miR-106b-5p
- hsa-miR-331-3p
- hsa-miR-4529-5p
- hsa-miR-221-3p
- hsa-miR-4640-3p
- hsa-miR-663b
- hsa-miR-1227-5p
- hsa-miR-128-2-5p
- hsa-miR-218-5p
